roof plate midbrain region
Danio rerio, Alliance of Genome Resources curated wild-type expression

Roof plate that is part of the midbrain.

Identifier: ZFA:0000355
Parent terms: is a anatomical entity; is a portion of tissue; part of roof plate
Aspect: zebrafish anatomy

Genes expressed here (5):
- atp1b3a (ATPase Na+/K+ transporting subunit beta 3a): (Segmentation:20-25 somites, RNA in situ) PMID:8951667
- bmp5 (bone morphogenetic protein 5): (Pharyngula:Prim-5, RNA in situ) PMID:23789101
- lmx1ba (LIM homeobox transcription factor 1, beta a): (Pharyngula:Prim-5, RNA in situ) PMID:23789101; (Pharyngula:Prim-5, RNA in situ) PMID:22265871
- msx1b (muscle segment homeobox 1b): (Pharyngula:Prim-5, RNA in situ) PMID:23789101; (Pharyngula:Prim-5, RNA in situ) PMID:22265871
- wnt1 (wingless-type MMTV integration site family, member 1): (Pharyngula:Prim-5, RNA in situ) PMID:12091300; (Pharyngula:Prim-5, RNA in situ) PMID:22265871; 1 more
